increased cystadenoma incidence
Mus musculus, Mouse Genome Informatics, Mammalian Phenotype annotations of single-gene genotypes

greater than the expected number of a histologically benign neoplasm derived from glandular epithelium, in which cystic accumulations of retained secretions are formed, occurring in a specific population in a given time period; in some instances, considerable portions of the neoplasm, or even the entire mass, may be cystic

Identifier: MP:0013751
Synonyms: increased cystoadenoma incidence
Parent terms: is a increased adenoma incidence
Child terms with annotated genes: increased renal cystadenoma incidence (2)

Genes whose perturbation gives this phenotype (1):
- Rint1 (RAD50 interactor 1): Rint1<tm1Whl>/Rint1<+> PMID:17470549

Further genes annotated to more specific terms (2):
Tsc1 Tsc2
